Organism: Homo sapiens
Source: DGIdb

Targets (22):
- AR (androgen receptor): DTC
- GABRA1 (gamma-aminobutyric acid type A receptor subunit alpha1): positive modulator; ChEMBL, TEND, TdgClinicalTrial
- GABRA2 (gamma-aminobutyric acid type A receptor subunit alpha2): positive modulator; ChEMBL, TEND, TdgClinicalTrial
- GABRA3 (gamma-aminobutyric acid type A receptor subunit alpha3): positive modulator; ChEMBL, TEND, TdgClinicalTrial
- GABRA4 (gamma-aminobutyric acid type A receptor subunit alpha4): positive modulator; ChEMBL
- GABRA5 (gamma-aminobutyric acid type A receptor subunit alpha5): positive modulator; ChEMBL, TEND, TdgClinicalTrial
- GABRA6 (gamma-aminobutyric acid type A receptor subunit alpha6): positive modulator; ChEMBL
- GABRB1 (gamma-aminobutyric acid type A receptor subunit beta1): positive modulator; ChEMBL, TEND, TdgClinicalTrial
- GABRB2 (gamma-aminobutyric acid type A receptor subunit beta2): positive modulator; ChEMBL, TEND, TdgClinicalTrial
- GABRB3 (gamma-aminobutyric acid type A receptor subunit beta3): positive modulator; ChEMBL, TEND, TdgClinicalTrial
- GABRD (gamma-aminobutyric acid type A receptor subunit delta): positive modulator; ChEMBL, TEND, TdgClinicalTrial
- GABRE (gamma-aminobutyric acid type A receptor subunit epsilon): positive modulator; ChEMBL, TEND, TdgClinicalTrial
- GABRG1 (gamma-aminobutyric acid type A receptor subunit gamma1): positive modulator; ChEMBL, TEND, TdgClinicalTrial
- GABRG2 (gamma-aminobutyric acid type A receptor subunit gamma2): positive modulator; ChEMBL, TEND, TdgClinicalTrial
- GABRG3 (gamma-aminobutyric acid type A receptor subunit gamma3): positive modulator; ChEMBL, TEND, TdgClinicalTrial
- GABRP (gamma-aminobutyric acid type A receptor subunit pi): positive modulator; ChEMBL, TEND, TdgClinicalTrial
- GABRQ (gamma-aminobutyric acid type A receptor subunit theta): positive modulator; ChEMBL
- GABRR1 (gamma-aminobutyric acid type A receptor subunit rho1): TEND, TdgClinicalTrial
- GABRR2 (gamma-aminobutyric acid type A receptor subunit rho2): TEND, TdgClinicalTrial
- GABRR3 (gamma-aminobutyric acid type A receptor subunit rho3): TEND, TdgClinicalTrial
- NFE2L2 (NFE2 like bZIP transcription factor 2): DTC
- TSPO (translocator protein): TTD

Compound: PRAZEPAM
